Organism: Homo sapiens
Source: Human Phenotype Ontology gene annotations

Genes with this phenotype in their diseases (2):
- DDRGK1 (DDRGK domain containing 1): Spondyloepimetaphyseal dysplasia, Shohat type (ORPHA:93352, frequent)
- CHST3 (carbohydrate sulfotransferase 3): spondyloepiphyseal dysplasia with congenital joint dislocations (OMIM:143095)

Phenotype: Generalized bone demineralization
A generalized decrease in bone mineral density.
Identifier: HP:0006462
Synonyms: Generalised bone demineralization
Parent terms: is a Reduced bone mineral density
